increased integrated stress response signaling
Schizosaccharomyces pombe, PomBase single-locus phenotype annotations

A cellular process phenotype observed in the vegetative growth phase of the life cycle in which integrated stress response signaling is increased.

Identifier: FYPO:0008343
Synonyms: increased GAAC signaling
Parent terms: is a abnormal cellular process during vegetative growth

Genes whose perturbation gives this phenotype (2):
- tan1 (tRNA acetyltransferase): tan1delta (deletion, Other) PMID:38295128
- trm8 (tRNA (guanine-N7-)-methyltransferase catalytic subunit Trm8): trm8delta (deletion, Other) PMID:38295128
